Organism: Homo sapiens
Source: Probes & Drugs

Targets (10):
- CDK9 (cyclin dependent kinase 9): biochemical pActivity 8.05
- CCNK (cyclin K): cellular pActivity 7.92
- GSK3B (glycogen synthase kinase 3 beta): biochemical pActivity 6.12
- CCNH (cyclin H): biochemical pActivity 7.15
- CDK6 (cyclin dependent kinase 6): biochemical pActivity 6.55
- CDK7 (cyclin dependent kinase 7): biochemical pActivity 7.15
- CDK5 (cyclin dependent kinase 5): biochemical pActivity 8.0
- CCND3 (cyclin D3): biochemical pActivity 6.55
- MNAT1 (MNAT1 component of CDK activating kinase): biochemical pActivity 7.15
- CDK12 (cyclin dependent kinase 12): cellular pActivity 7.92

Compound: RGB-286147
